# NFE2L2 (NFE2 like bZIP transcription factor 2)

Organism: Homo sapiens
Source: RegNetwork

Targets (37):
- JUN (Jun proto-oncogene, AP-1 transcription factor subunit)
- PPARG (peroxisome proliferator activated receptor gamma)
- MAFF (MAF bZIP transcription factor F)
- JUND (JunD proto-oncogene, AP-1 transcription factor subunit)
- CASP3 (caspase 3)
- SOD1 (superoxide dismutase 1)
- GSS (glutathione synthetase)
- CREBBP (CREB binding lysine acetyltransferase)
- NFE2 (nuclear factor, erythroid 2)
- MAFK (MAF bZIP transcription factor K)
- CFTR (CF transmembrane conductance regulator)
- HBB (hemoglobin subunit beta)
- COPS7A (COP9 signalosome subunit 7A)
- ATF4 (activating transcription factor 4)
- BRCA1 (BRCA1 DNA repair associated)
- CXCL8 (C-X-C motif chemokine ligand 8)
- HMOX1 (heme oxygenase 1)
- DDIT3 (DNA damage inducible transcript 3)
- EIF2AK2 (eukaryotic translation initiation factor 2 alpha kinase 2)
- NQO1 (NAD(P)H quinone dehydrogenase 1)
- KEAP1 (kelch like ECH associated protein 1)
- PMF1 (polyamine modulated factor 1)
- MAFG (MAF bZIP transcription factor G)
- MTHFR (methylenetetrahydrofolate reductase)
- PRKCD (protein kinase C delta)
- EIF2AK3 (eukaryotic translation initiation factor 2 alpha kinase 3)
- UGT2B7 (UDP glucuronosyltransferase family 2 member B7)
- CHD6 (chromodomain helicase DNA binding protein 6)
- SOD2 (superoxide dismutase 2)
- CAT (catalase)
- GSTA1 (glutathione S-transferase alpha 1)
- KRT16 (keratin 16)
- EIF2AK4 (eukaryotic translation initiation factor 2 alpha kinase 4)
- SDHB (succinate dehydrogenase complex iron sulfur subunit B)
- GCLC (glutamate-cysteine ligase catalytic subunit)
- EIF2AK1 (eukaryotic translation initiation factor 2 alpha kinase 1)
- CASP1 (caspase 1)
